GOBP_NEGATIVE_REGULATION_OF_POST_TRANSLATIONAL_PROTEIN_MODIFICATION
Homo sapiens, MSigDB 2026.2.Hs, GO biological process

negative regulation of post-translational protein modification

Exact source: GO:1901874

Members (82):
ABL1, ADGRB1, AKT1, BAG2, BAG5, BEX1, BEX2, BEX3, BEX4, CAMLG, CAPN3, CAV1, CDK1, CEP63, CEP78, CHP1, COPS9, CRTAP, CRY1, CTNNB1, DCUN1D3, DNAJA1, DNAJB2, DTX3L, FBXO5,
FLCN, FSCB, GNL3L, GPS2, GTPBP4, HDAC8, HSPA1A, HSPA1B, ISG15, IVNS1ABP, KLHL40, MAD2L1, MAD2L2, MAGEA2, MAGEA2B, MARCHF6-DT, MARCHF7, MINAR1, MIR101-1, MIR138-1, N4BP1, NXN, OGT, P3H1, PARK7,
PARP10, PER2, PIAS3, PINX1, PLAA, PPIA, PRKCE, PRKCG, PRMT3, RELA, RPS3, SENP2, SH3RF2, SIRT7, SPOPL, SPRY2, SQSTM1, STK33, SVBP, TAF1, TNFAIP3, TRIM21, TRIM44, TSPO, TTC36,
U2AF2, UBXN1, UFL1, USP4, USP44, VPS28, WNK1
